# Gtf2h2

Organism: Mus musculus
Source: miEAA, miRTarBase mature

microRNAs (19):
- mmu-miR-1187
- mmu-miR-1194
- mmu-miR-1198-5p
- mmu-miR-17-5p
- mmu-miR-329-3p
- mmu-miR-362-3p
- mmu-miR-466a-5p
- mmu-miR-466d-5p
- mmu-miR-466e-5p
- mmu-miR-466f-3p
- mmu-miR-466i-3p
- mmu-miR-466i-5p
- mmu-miR-466k
- mmu-miR-466l-5p
- mmu-miR-466p-5p
- mmu-miR-467f
- mmu-miR-5101
- mmu-miR-511-3p
- mmu-miR-669b-5p
